Organism: Homo sapiens
Source: Enrichr library Rummagene signatures
Set type: gene sets mined from supplementary tables of open-access papers
Resource: https://rummagene.com/

Labelled down (174):
DAGLA, DDX49, DDX6, DHX34, DHX37, E2F1, EMSY, ERF, FAM3A, FBRS, FKBP15, FZD2, GAK, GATC, GFUS, GGA3, GNPNAT1, GRHPR, GTF2H4, HAMP, HCFC1, HES6, HIRA, HM13, HNRNPUL1,
INPPL1, IRAK1, IRF7, ITPKA, ITPRID2, JAG2, KHSRP, KLHL18, LTBR, MAD1L1, MAGOH, MAP2K3, MAPK7, MAPKAPK3, MBD2, MCM7, MCU, MED25, MEN1, MGLL, MGRN1, MLLT1, MPP7, MRI1, MRTFA,
MTR, MYBBP1A, NAA60, NACC1, NCOA2, NDST1, NEK3, NET1, NME1-NME2, NME2, NME2P1, NOC4L, NOL6, NPAS2, NUP85, OCEL1, OPLAH, ORC1, OTC, PABPC4, PBX1, PDSS2, PGAP3, PIGO, PIP5K1C,
PLEC, POLD1, POLR2A, POLR2H, POLR3H, PPP1R16A, PRCC, PRKDC, PTDSS2, PTK2B, PTPA, RABEP2, RANBP10, RAPGEF1, RB1CC1, RBPJ, REXO1, RLIM, RNF144A, RNF167, RNPEPL1, RPIA, RPL39, RPS2, RPS6KA4,
RPS6KB2, SAMHD1, SBF1, SCAF1, SEC24B, SELENOO, SEMA4B, SEMA4G, SETD1B, SETMAR, SH3BP5L, SHKBP1, SHPK, SLC25A15, SLC25A19, SLC25A30, SLC2A8, SLC31A1, SLC35D2, SLC39A7, SLC4A2, SMPDL3B, SNRNP70, SNRPA, SP1,
SPAG17, SPAG9, SPRED2, SPRY1, SPTY2D1, STIM1, STOX1, STX5, SYMPK, SYVN1, TAF8, TBCD, TCERG1, TCFL5, TFE3, TICAM1, TLNRD1, TMEM129, TMEM201, TMEM63B, TOMM40, TOMM40L, TP53I11, TP53INP1, TRABD,
TRIB2, TRIM62, TRIM8, TTC23, TTLL5, TXNRD2, U2AF2, UBXN8, USP42, UTP14A, UTP14C, VHL, WIPF2, WIPI2, ZBTB16, ZBTB7A, ZC3H7B, ZFHX3, ZNF362, ZNF629, ZSCAN5A, ZSCAN5B, ZSCAN5C, ZSCAN5DP

Gene list: PMC6547541-13059 2019 1713 MOESM2 ESM.xlsx-Clo DN-Unnamed 25
Study: PMC6547541
